Organism: Homo sapiens
Source: singleCellBase
Tissue: Blood

Markers, PMID 33059525 (2):
TNNT2, NKX2-5

Cell type: Cardiac cells, Blood
Papers: Single-Cell Transcriptomics of Engineered Cardiac Tissues From Patient-Specific Induced Pluripotent Stem Cell_Derived Cardiomyocytes Reveals Abnormal Developmental Trajectory and Intrinsic Contractile Defects in Hypoplastic Right Heart Syndrome
